Organism: Schizosaccharomyces pombe
Source: PomBase single-locus phenotype annotations

Genes whose perturbation gives this phenotype (1):
- rng2 (IQ motif containing GTPase activating protein): rng2-pdeltaIQ (partial_amino_acid_deletion, Not assayed or wild type, cell growth assay) PMID:23615450

Phenotype: decreased protein level in actomyosin contractile ring during mitotic interphase
A cell phenotype observed in the vegetative growth phase of the life cycle in which the amount of a protein in the actomyosin contractile ring is lower than normal during interphase of the mitotic cell cycle.
Identifier: FYPO:0007116
Synonyms: decreased protein level in actomyosin contractile ring during interphase during vegetative growth; decreased protein level in actomyosin contractile ring during interphase of mitotic cell cycle; decreased protein level in contractile ring during mitotic interphase; reduced protein level in actomyosin contractile ring during mitotic interphase
Parent terms: is a decreased protein level during vegetative growth; is a abnormal actomyosin contractile ring
